Gene set: MP_ABNORMAL_COPPER_HOMEOSTASIS
Species: Mus musculus
Database: MSigDB 2026.2.Mm, Mammalian Phenotype Ontology
Description: anomaly in the processes involved in the maintenance of an internal equilibrium of copper that is a cofactor in a number of proteins including amine oxidases and chaperone proteins
Exact source: MP:0003951

Members (12):
Atox1, Atp7a, Atp7b, Ccs, Cp, Prnp, Sco2, Slc30a10, Slc31a1, Slc31a2, Slc48a1, Steap3
